# box C/D snoRNP assembly

Organism: Canis lupus familiaris
Source: Gene Ontology annotations
Aspect: biological process
Evidence codes: IBA biological aspect of ancestor; IEA electronic annotation

The aggregation, arrangement and bonding together of proteins and a box C/D snoRNA to form a box C/D small nucleolar ribonucleoprotein (snoRNP) complex.

Genes annotated directly (7):
- NOPCHAP1 (NOP protein chaperone 1): involved in, IEA; IBA
- NUFIP1 (nuclear FMR1 interacting protein 1): involved in, IBA; IEA
- RUVBL2 (RuvB like AAA ATPase 2): involved in, IBA
- ZNHIT6 (zinc finger HIT-type containing 6): involved in, IBA; IEA
- PIH1D2 (PIH1 domain containing 2): involved in, IBA; IEA
- PIH1D1 (PIH1 domain containing 1): involved in, IEA
- RUVBL1 (RuvB like AAA ATPase 1): involved in, IBA

Identifier: GO:0000492
Synonyms: box C/D small nucleolar ribonucleoprotein complex assembly
Parent terms: is a small nucleolar ribonucleoprotein complex assembly
